Disease: immunodeficiency 132A
Species: Xenopus laevis
Database: Alliance of Genome Resources disease annotations
Description: A primary immunodeficiency disease that is characterized by increased susceptibility to infection with certain pathogens and that has material basis in heterozygous dominant-negative mutation in the TRAF3 gene on chromosome 14q32.
Identifier: DOID:0061101
Synonyms: Herpes Simplex Encephalitis 3; IIAE5; IMD132A; TRAF3 HAPLOINSUFFICIENCY
Parent terms: is a autosomal dominant disease; is a primary immunodeficiency disease; is a Herpes Simplex Encephalitis
Evidence codes: IEA electronic annotation

Associated genes (2):
- traf3.S (TNF receptor associated factor 3 S homeolog): implicated via orthology, IEA based on TRAF3 (Hsa)
- traf3.L (TNF receptor associated factor 3 L homeolog): implicated via orthology, IEA based on TRAF3 (Hsa)
